Organism: Rattus norvegicus
Source: miEAA, GO Annotations indirect mature

microRNAs (2):
- rno-miR-21-5p
- rno-miR-200a-3p

microRNA set: adherens junction assembly (GO:0034333)
